Set: bivulva WBPhenotype:0002011
Species: Caenorhabditis elegans
Database: WormEnrichr library Phenotypes WormBase 2018
Set type: genes associated with a phenotype

Genes (10):
cwn-2, gly-9, hmg-1.2, lin-17, lin-18, mib-1, mom-2, pop-1, sptf-3, srsx-23
